GO term: cellular response to jasmonic acid stimulus
Species: Rattus norvegicus
Database: Gene Ontology annotations
Description: Any process that results in a change in state or activity of a cell (in terms of movement, secretion, enzyme production, gene expression, etc.) as a result of a jasmonic acid stimulus.
Identifier: GO:0071395
Parent terms: is a response to jasmonic acid; is a cellular response to hormone stimulus; is a cellular response to fatty acid
Aspect: biological process
Evidence codes: ISO sequence orthology

Genes annotated directly (3):
- Akr1c2 (aldo-keto reductase family 1, member C2): involved in, ISO
- Akr1c3 (aldo-keto reductase family 1, member C3): involved in, ISO
- Akr1c1 (aldo-keto reductase family 1, member C1): involved in, ISO
